# ZNF485 (zinc finger protein 485)

Organism: Homo sapiens
Source: ChEA3 tissue library, liver
Content: genes co-expressed with the factor in samples of this tissue

Co-expressed genes (300):
MED6 KIF9 FAM216A HSPA14 TAF1A MTERF1 SGO1 WARS2 OBI1 C2orf69 ZCCHC7 MNAT1 SUGT1 G2E3 ZNF57 TMEM231 MED27 RPP38 TYW3 SMIM8 POLR1H CNOT10 SHQ1 USP3 ERCC8
CTD-2026D20.3 TMEM209 CCDC32 DNAAF4 NUP37 FBXL13 SLC25A51 BRIX1 TRMT5 NOL10 ZNF404 DBR1 WDR89 PALB2 CWF19L1 LRR1 RP11-309L24.4 KNOP1 ZNF845 TTC4 STAG3L4 ADSL SERGEF BRI3BP RP11-592N21.1
C3orf38 PRPF18 PRIM2 RPS4XP16 FAM86B1 NIFK ZNF283 TTC5 RPL23AP2 LRIF1 MOCS3 DNAI4 ALG10 FAM182B TIMM9 OIP5 FAM86C1P METTL6 AASDHPPT THUMPD3 KTI12 TMEM67 GPN1 CENPN CDC123
DNAJB13 ZNF583 MRPS9 HAUS2 FRG1JP RPL7L1 UBE2Q2P2 RXYLT1 EIF2B2 RP11-234A1.1 ZSCAN5A UTP15 LCORL INTS13 ATCAY RP11-849H4.2 MGAT2 ANKRD18EP VDAC1P8 HNRNPCP1 CTD-2116N17.1 ZNF573 WASHC2EP RIOX1 EIF2S1
ZNF174 UBE2Q2P1 RP5-1021I20.4 BMS1 TSTD3P LLPH CHRNA5 KIF27 RP11-252A24.2 MSMP GTF2H2C KRT18P31 NPHP1 BEND3P3 SMG1P6 RPL23AP53 SRP54-AS1 SUV39H2 KRT18P7 NMNAT1 PRELID2 NKAPP1 SENP8 COIL MRPS31P5
UCHL3 RPL7P32 TAF1B OAZ3 EFCAB11 CSNK1G1 MIPEP THAP9 ZNF555 QTRT2 RAD9B RGS9 IQCC TPTE2P5 URB2 LRRC8B SPDYE2B STAM GPR37L1 PAX9 ADAT1 CASP8AP2 GS1-114I9.3 PTMAP5 PA2G4
SLC71A3P SAP30 DHX29 CTB-20D2.1 CUL5 SLC25A1P5 CC2D2B EMG1 BRMS1L RPL13AP6 PARG SNW1 CSNK1A1 DTD1 MRPS31P4 RP11-27I1.4 HNRNPA1P35 RNF2 RPL7P9 GH1 POLE2 RP11-668G10.2 DUXAP7 MAD2L1 PRR13P1
RBM4B ZC3HC1 TMX1 MRPL42 IFT70A ZNF766 EIF4BP6 OSGEPL1 HLA-L KLHL42 DET1 FAM204A MED4 PIBF1 GRPEL2 AC129778.2 RP11-464D20.2 DNM1P51 SUGT1P3 ULK4 METTL1 MRPL35 UBOX5 RP11-204M4.2 GUSBP2
NSUN3 CYCS ZNF567 TMEM128 PABPC1P4 AP4B1 IFT70B SLC30A5 RPL13AP7 BLID RP11-687F6.4 RBM48 ZNF79 BNIP1 EEF2K SNUPN FAM228A RPL13AP25 TMF1 RP3-461F17.3 WASHC2FP SMU1 AC025335.1 SPTLC1P1 WDR12
RP11-423H2.1 VMA12 RP11-834C11.7 ZNF969P FAM161B ZNF267 HEATR5A PRR4 FDPSP3 RP11-58E21.1 NME7 FAM86HP GOLM2 RP11-262H14.11 RPS10-NUDT3 EEF1DP7 MRPL36 CPSF2 ARK2N LRRC37A17P PPAT DCP1A RP11-384B12.3 SUB1 GAN
MED8 RP11-96L14.7 DFFB EXO5 DFFBP1 KRT8P46 PPP1R2 C14orf93 RPL23AP57 THAP3 FAM86EP RP11-542C16.2 BMPR1AP1 TRNT1 CSPG4P11 AC156455.2 RP11-1305N21.3 FAM86B3P RBM8B YEATS4 RAB40A NLRP3P1 SRFBP1 RP11-145E5.5 ZNF101P2
ESCO2 TIMM23B AC092798.2 SVIL2P RP11-113D6.10 DPH3 UTP4 FBXL22 RP11-119F19.4 PTEN LL22NC03-80A10.6 LRRC74BNL AC007283.4 RPL23AP1 ERICH2 AC068279.3 TSGA13 DENND6A RP11-89K11.1 PIGBOS1 SUGT1P1 BEND3P1 RP11-551L14.4 PSMD7 LRRC37A15P
